Organism: Homo sapiens
Source: DSigDB
Evidence: ChEMBL activity

Targets (4):
- RECQL (RecQ like helicase): Potency 35481.3 nM
- CASP3 (caspase 3)
- EGFR (epidermal growth factor receptor): Potency 39.8 nM; Potency 5.6 nM; Potency 354.8 nM; Potency 398.1 nM
- MAP2K1 (mitogen-activated protein kinase kinase 1): Potency 100.0 nM

Compound: staurosporine
